Compound: PD230057
Species: Homo sapiens
Database: Probes & Drugs

Targets (6):
- KMT2A (lysine methyltransferase 2A): biochemical pActivity 4.9
- MAPT (microtubule associated protein tau): biochemical pActivity 4.78
- RORC (RAR related orphan receptor C): biochemical pActivity 4.95
- GAA (alpha glucosidase): biochemical pActivity 4.3
- POLB (DNA polymerase beta): biochemical pActivity 4.05
- MEN1 (menin 1): biochemical pActivity 4.9
